# NONHSAG050903

Organism: Homo sapiens
Source: miEAA, NPInter mature

microRNAs (3):
- hsa-miR-371a-3p
- hsa-miR-378c
- hsa-miR-613
